Organism: Nakaseomyces glabratus CBS 138
Source: Candida Genome Database phenotype annotations

Genes whose perturbation gives this phenotype (3):
- ERG6 (sterol 24-C-methyltransferase): null, haploid, classical genetics, mutant has an altered phospholipid profile PMID:39477913
- IPT1 (inositolphosphotransferase): null, haploid, classical genetics, reduced levels of M(IP)2 appear to make membranes more fluid PMID:35887407
- FEN1: null, haploid, classical genetics, rough and textured membrane morphology with dispersed rather than clustered Pma1 hexamers PMID:41087328

Phenotype: plasma membrane morphology: abnormal
The size, shape, or appearance of the plasma membrane.
